forebrain cell migration
Danio rerio, Gene Ontology annotations

The orderly movement of a cell from one site to another at least one of which is located in the forebrain.

Identifier: GO:0021885
Parent terms: is a cell migration; part of forebrain development
Child terms with annotated genes: telencephalon cell migration (1)
Aspect: biological process
Evidence codes: IMP mutant phenotype

Genes annotated directly (1):
- alcamb (activated leukocyte cell adhesion molecule b): acts upstream of or within, IMP PMID:20005219

Further genes annotated to more specific terms (1):
arl13b
